Transcription factor: STAT5A (signal transducer and activator of transcription 5A)
Species: Homo sapiens
Database: TransmiR v3, ChIP-seq

Level 1: binding at a predicted promoter (232):
hsa-let-7a-3, hsa-let-7b, hsa-mir-10392, hsa-mir-10393, hsa-mir-10394, hsa-mir-10396a, hsa-mir-10396b, hsa-mir-10397, hsa-mir-10398, hsa-mir-10399, hsa-mir-10400, hsa-mir-10401, hsa-mir-10523, hsa-mir-107, hsa-mir-11401, hsa-mir-1179, hsa-mir-1180, hsa-mir-1183, hsa-mir-1184-2, hsa-mir-1184-3, hsa-mir-1200, hsa-mir-1205, hsa-mir-1206, hsa-mir-1207, hsa-mir-12115,
hsa-mir-12118, hsa-mir-12119, hsa-mir-12122, hsa-mir-12127, hsa-mir-12129, hsa-mir-12130, hsa-mir-12135, hsa-mir-12136, hsa-mir-1234, hsa-mir-1281, hsa-mir-1284, hsa-mir-1289-1, hsa-mir-129-2, hsa-mir-1302-10, hsa-mir-1302-2, hsa-mir-1302-3, hsa-mir-1302-9, hsa-mir-144, hsa-mir-1470, hsa-mir-188, hsa-mir-1976, hsa-mir-203b, hsa-mir-219a-1, hsa-mir-26b, hsa-mir-2861,
hsa-mir-30c-1, hsa-mir-30e, hsa-mir-3128, hsa-mir-3132, hsa-mir-3134, hsa-mir-3135a, hsa-mir-3143, hsa-mir-3145, hsa-mir-3147, hsa-mir-3151, hsa-mir-3160-1, hsa-mir-3178, hsa-mir-3180-1, hsa-mir-3180-2, hsa-mir-3180-3, hsa-mir-3180-4, hsa-mir-3183, hsa-mir-3200, hsa-mir-320b-1, hsa-mir-330, hsa-mir-339, hsa-mir-33b, hsa-mir-34a, hsa-mir-3609, hsa-mir-3619,
hsa-mir-362, hsa-mir-3648-1, hsa-mir-3648-2, hsa-mir-3661, hsa-mir-3665, hsa-mir-3675, hsa-mir-3678, hsa-mir-3679, hsa-mir-3680-2, hsa-mir-3692, hsa-mir-375, hsa-mir-378i, hsa-mir-3913-1, hsa-mir-3913-2, hsa-mir-3927, hsa-mir-3960, hsa-mir-3978, hsa-mir-4252, hsa-mir-4256, hsa-mir-4289, hsa-mir-4304, hsa-mir-4429, hsa-mir-4442, hsa-mir-4484, hsa-mir-4486,
hsa-mir-4492, hsa-mir-4496, hsa-mir-4497, hsa-mir-4503, hsa-mir-4507, hsa-mir-4514, hsa-mir-4515, hsa-mir-451a, hsa-mir-4537, hsa-mir-4538, hsa-mir-4539, hsa-mir-4632, hsa-mir-4638, hsa-mir-4644, hsa-mir-4660, hsa-mir-4672, hsa-mir-4678, hsa-mir-4681, hsa-mir-4683, hsa-mir-4692, hsa-mir-4697, hsa-mir-4706, hsa-mir-4712, hsa-mir-4732, hsa-mir-4737,
hsa-mir-4746, hsa-mir-4747, hsa-mir-4754, hsa-mir-4763, hsa-mir-4779, hsa-mir-4787, hsa-mir-4793, hsa-mir-4794, hsa-mir-4797, hsa-mir-5002, hsa-mir-5004, hsa-mir-500a, hsa-mir-500b, hsa-mir-501, hsa-mir-502, hsa-mir-5087, hsa-mir-5194, hsa-mir-532, hsa-mir-548aa-2, hsa-mir-548ak, hsa-mir-548f-3, hsa-mir-548o, hsa-mir-548v, hsa-mir-5584, hsa-mir-563,
hsa-mir-568, hsa-mir-5684, hsa-mir-5693, hsa-mir-5694, hsa-mir-5698, hsa-mir-5703, hsa-mir-5704, hsa-mir-5787, hsa-mir-604, hsa-mir-606, hsa-mir-6073, hsa-mir-6077, hsa-mir-6083, hsa-mir-6090, hsa-mir-612, hsa-mir-6129, hsa-mir-6132, hsa-mir-617, hsa-mir-618, hsa-mir-624, hsa-mir-625, hsa-mir-639, hsa-mir-640, hsa-mir-6511a-2, hsa-mir-6513,
hsa-mir-652, hsa-mir-6529, hsa-mir-659, hsa-mir-660, hsa-mir-670, hsa-mir-671, hsa-mir-6719, hsa-mir-6721, hsa-mir-6724-1, hsa-mir-6724-2, hsa-mir-6724-3, hsa-mir-6724-4, hsa-mir-6736, hsa-mir-6748, hsa-mir-6751, hsa-mir-6752, hsa-mir-6753, hsa-mir-6754, hsa-mir-6755, hsa-mir-6770-2, hsa-mir-6771, hsa-mir-6773, hsa-mir-6777, hsa-mir-6794, hsa-mir-6796,
hsa-mir-6809, hsa-mir-6810, hsa-mir-6842, hsa-mir-6859-2, hsa-mir-6868, hsa-mir-6871, hsa-mir-6883, hsa-mir-6886, hsa-mir-7-2, hsa-mir-7-3, hsa-mir-7106, hsa-mir-7112, hsa-mir-7159, hsa-mir-760, hsa-mir-7703, hsa-mir-7845, hsa-mir-7846, hsa-mir-7849, hsa-mir-7856, hsa-mir-7974, hsa-mir-8065, hsa-mir-8075, hsa-mir-8078, hsa-mir-9-1, hsa-mir-9-2,
hsa-mir-9-3, hsa-mir-92b, hsa-mir-938, hsa-mir-9718, hsa-mir-9898, hsa-mir-9899, hsa-mir-9903

Level 2: binding at a promoter supported by high-throughput data (403):
hsa-mir-4781, hsa-mir-4676, hsa-mir-1248, hsa-mir-4677, hsa-mir-1301, hsa-mir-4742, hsa-mir-6834, hsa-mir-3657, hsa-mir-20a, hsa-mir-4766, hsa-mir-8072, hsa-mir-128-1, hsa-mir-4753, hsa-mir-4666a, hsa-mir-101-2, hsa-mir-1229, hsa-mir-3176, hsa-mir-591, hsa-mir-4999, hsa-mir-3651, hsa-mir-4691, hsa-mir-609, hsa-mir-4424, hsa-mir-6737, hsa-mir-181a-1,
hsa-mir-3150a, hsa-mir-589, hsa-mir-4320, hsa-mir-6124, hsa-mir-365a, hsa-mir-6877, hsa-mir-185, hsa-mir-6807, hsa-mir-7706, hsa-mir-4308, hsa-mir-933, hsa-mir-658, hsa-mir-637, hsa-mir-4467, hsa-mir-3917, hsa-mir-5088, hsa-mir-28, hsa-mir-6770-3, hsa-mir-550a-2, hsa-mir-601, hsa-mir-5091, hsa-mir-6514, hsa-mir-3659, hsa-mir-103a-2, hsa-mir-4257,
hsa-mir-551b, hsa-mir-4479, hsa-mir-6879, hsa-mir-200a, hsa-mir-548d-1, hsa-mir-4461, hsa-mir-6762, hsa-mir-6791, hsa-mir-6891, hsa-mir-6759, hsa-mir-6833, hsa-mir-33a, hsa-mir-762, hsa-mir-106b, hsa-mir-7150, hsa-mir-6839, hsa-mir-548al, hsa-mir-2355, hsa-mir-6806, hsa-mir-586, hsa-mir-148b, hsa-mir-4744, hsa-mir-550a-1, hsa-mir-203a, hsa-mir-548bb,
hsa-mir-6799, hsa-mir-7843, hsa-mir-6849, hsa-mir-6816, hsa-mir-4482, hsa-mir-1266, hsa-mir-6731, hsa-mir-6827, hsa-mir-130b, hsa-mir-611, hsa-mir-6853, hsa-mir-6746, hsa-mir-3125, hsa-mir-7705, hsa-mir-3658, hsa-mir-6785, hsa-mir-4720, hsa-mir-296, hsa-mir-939, hsa-mir-6825, hsa-mir-4646, hsa-mir-6501, hsa-mir-4459, hsa-mir-6831, hsa-mir-1914,
hsa-mir-769, hsa-mir-636, hsa-mir-6515, hsa-mir-6812, hsa-mir-4485, hsa-mir-6750, hsa-mir-1238, hsa-mir-1290, hsa-mir-630, hsa-mir-4498, hsa-mir-554, hsa-mir-3680-1, hsa-mir-4756, hsa-mir-3173, hsa-mir-4441, hsa-mir-3137, hsa-mir-3941, hsa-mir-8064, hsa-mir-6133, hsa-mir-7114, hsa-mir-1285-1, hsa-mir-6859-1, hsa-mir-1226, hsa-mir-210, hsa-mir-558,
hsa-mir-6749, hsa-mir-641, hsa-mir-6862-1, hsa-mir-429, hsa-mir-6838, hsa-mir-2110, hsa-mir-921, hsa-mir-548k, hsa-mir-579, hsa-mir-3618, hsa-mir-4637, hsa-mir-454, hsa-mir-3198-1, hsa-mir-4323, hsa-mir-4449, hsa-mir-5096, hsa-mir-7854, hsa-mir-4723, hsa-mir-922, hsa-mir-8086, hsa-mir-1288, hsa-mir-4517, hsa-mir-1294, hsa-mir-4659a, hsa-mir-95,
hsa-mir-4804, hsa-mir-6874, hsa-mir-1307, hsa-mir-30c-2, hsa-mir-30d, hsa-mir-635, hsa-mir-6778, hsa-mir-1292, hsa-mir-378e, hsa-mir-148a, hsa-mir-3688-2, hsa-mir-6728, hsa-mir-6801, hsa-mir-6847, hsa-mir-6758, hsa-mir-628, hsa-mir-5587, hsa-mir-4748, hsa-mir-6856, hsa-mir-7113, hsa-mir-4440, hsa-mir-6850, hsa-mir-937, hsa-mir-2116, hsa-mir-345,
hsa-mir-3181, hsa-mir-548n, hsa-mir-6802, hsa-mir-6767, hsa-mir-17, hsa-mir-597, hsa-mir-3163, hsa-mir-3654, hsa-mir-616, hsa-mir-6741, hsa-mir-93, hsa-mir-3198-2, hsa-mir-576, hsa-mir-5582, hsa-mir-4721, hsa-mir-4448, hsa-let-7a-1, hsa-mir-3607, hsa-mir-6859-3, hsa-mir-4651, hsa-mir-6727, hsa-mir-1913, hsa-mir-5695, hsa-mir-193b, hsa-mir-3611,
hsa-mir-19b-1, hsa-mir-6786, hsa-mir-3973, hsa-mir-629, hsa-mir-4315-2, hsa-mir-7109, hsa-mir-3138, hsa-mir-1296, hsa-mir-550a-3, hsa-mir-4452, hsa-mir-7976, hsa-mir-4657, hsa-mir-942, hsa-mir-3916, hsa-mir-1909, hsa-mir-5047, hsa-mir-4639, hsa-mir-4796, hsa-mir-5187, hsa-mir-1276, hsa-mir-5006, hsa-mir-6837, hsa-mir-4738, hsa-let-7d, hsa-mir-3115,
hsa-mir-613, hsa-mir-4799, hsa-mir-4749, hsa-mir-29c, hsa-mir-3162, hsa-mir-4641, hsa-mir-5090, hsa-mir-1306, hsa-mir-676, hsa-mir-4258, hsa-mir-648, hsa-let-7i, hsa-mir-6798, hsa-mir-6873, hsa-mir-6729, hsa-mir-5688, hsa-mir-6803, hsa-mir-3164, hsa-mir-638, hsa-mir-4775, hsa-mir-583, hsa-mir-6770-1, hsa-mir-548l, hsa-mir-30a, hsa-mir-30b,
hsa-mir-593, hsa-mir-3121, hsa-mir-6854, hsa-mir-103a-1, hsa-mir-383, hsa-mir-664b, hsa-mir-22, hsa-mir-96, hsa-mir-548e, hsa-mir-6832, hsa-mir-600, hsa-mir-194-1, hsa-let-7f-1, hsa-mir-6717, hsa-mir-2467, hsa-mir-1178, hsa-mir-4695, hsa-mir-548aw, hsa-mir-4800, hsa-mir-1302-5, hsa-mir-21, hsa-mir-580, hsa-mir-4725, hsa-mir-6738, hsa-mir-3064,
hsa-mir-643, hsa-mir-4690, hsa-mir-301a, hsa-mir-6836, hsa-mir-4774, hsa-mir-5001, hsa-mir-3615, hsa-mir-5697, hsa-mir-6776, hsa-mir-6851, hsa-mir-3909, hsa-mir-6840, hsa-mir-6808, hsa-mir-298, hsa-mir-6511b-2, hsa-mir-6884, hsa-mir-1469, hsa-mir-19a, hsa-mir-6819, hsa-mir-6889, hsa-mir-378d-2, hsa-mir-18a, hsa-mir-215, hsa-mir-4504, hsa-mir-1302-11,
hsa-mir-4762, hsa-mir-1343, hsa-mir-4680, hsa-mir-6818, hsa-mir-6764, hsa-mir-6504, hsa-mir-3655, hsa-mir-7156, hsa-mir-6848, hsa-mir-6844, hsa-mir-571, hsa-mir-1244-1, hsa-mir-6821, hsa-mir-200b, hsa-mir-548c, hsa-mir-4761, hsa-mir-5687, hsa-mir-548ar, hsa-mir-765, hsa-mir-32, hsa-mir-1322, hsa-mir-581, hsa-mir-6872, hsa-mir-5706, hsa-mir-4525,
hsa-mir-6804, hsa-mir-4647, hsa-mir-4666b, hsa-mir-4499, hsa-mir-365b, hsa-mir-4317, hsa-mir-6855, hsa-mir-25, hsa-mir-6769a, hsa-mir-425, hsa-mir-620, hsa-mir-1273d, hsa-mir-181b-1, hsa-mir-548j, hsa-mir-29b-2, hsa-mir-3940, hsa-mir-3652, hsa-mir-4722, hsa-mir-4470, hsa-mir-6766, hsa-mir-6125, hsa-mir-647, hsa-mir-6079, hsa-mir-4663, hsa-mir-4648,
hsa-mir-5000, hsa-mir-3922, hsa-mir-548b, hsa-mir-4688, hsa-mir-486-1, hsa-mir-2909, hsa-mir-8055, hsa-mir-3153, hsa-mir-301b, hsa-mir-182, hsa-mir-3945, hsa-mir-567, hsa-mir-4729, hsa-mir-6783, hsa-mir-6793, hsa-mir-4444-1, hsa-mir-1278, hsa-mir-1291, hsa-mir-5690, hsa-mir-7-1, hsa-mir-548s, hsa-mir-1825, hsa-mir-6824, hsa-mir-191, hsa-mir-4782,
hsa-mir-7110, hsa-mir-6852, hsa-mir-6511a-1, hsa-mir-5089, hsa-mir-4745, hsa-mir-6862-2, hsa-mir-4511, hsa-mir-183, hsa-mir-7108, hsa-mir-193a, hsa-mir-3177, hsa-mir-1204, hsa-mir-6512, hsa-mir-555, hsa-mir-4658, hsa-mir-1305, hsa-mir-6878, hsa-mir-761, hsa-mir-3193, hsa-mir-4480, hsa-mir-147b, hsa-mir-4312, hsa-mir-3165, hsa-mir-92a-1, hsa-mir-4709,
hsa-mir-4306, hsa-mir-6866, hsa-mir-1255b-2
